Organism: Drosophila melanogaster
Source: FlyBase phenotype annotations (phenotypic class, or the anatomical structure affected)
Further genes annotated only to more specific terms: 605

Genes whose perturbation gives this phenotype (2):
- tra (transformer): tra<hs.PM> PMID:10525184
- wg (wingless): wg<l-16> PMID:9006081; wg<l-17> PMID:9006081

Phenotype: male reproductive system
Any reproductive system (FBbt:00004857) that overlaps some male organism (FBbt:00007004).
Identifier: FBbt:00004927
Parent terms: is a reproductive system; is a male-specific anatomical entity
Child terms with annotated genes: testis (591); male accessory gland (16); ejaculatory duct (6); vas deferens (38); semen-secreting cell of the male reproductive system (4)
